Disease: VPS11-related neurological disorder
Species: Homo sapiens
Database: GenCC gene-disease validity submissions
Identifier: MONDO:0100617

Genes (1):
- VPS11 (VPS11 core subunit of CORVET and HOPS complexes): definitive (autosomal recessive, ClinGen) PMID:26307567 PMID:27120463
